Organism: Homo sapiens
Source: Harmonizome dataset GeneRIF Biological Term Annotations
Set type: biological term
Association: gene-biological term associations from literature-supported statements describing functions of genes
Measurement: association by literature curation

Genes (9):
- BPIFA1 (BPI fold containing family A member 1)
- ABCC1 (ATP binding cassette subfamily C member 1 (ABCC1 blood group))
- ERBB2 (erb-b2 receptor tyrosine kinase 2)
- ALK (ALK receptor tyrosine kinase)
- ABCC2 (ATP binding cassette subfamily C member 2)
- SALL4 (spalt like transcription factor 4)
- HNF4A (hepatocyte nuclear factor 4 alpha)
- ABCC6 (ATP binding cassette subfamily C member 6)
- FOLH1B (folate hydrolase 1B (pseudogene))

Gene set: hepatoid
